GO term: response to photooxidative stress
Species: Sus scrofa
Database: Gene Ontology annotations
Description: Any process that results in a change in state or activity of a cell or organism (in terms of movement, secretion, enzyme production, gene expression, etc.) as the result of a photooxidative stress, the light-dependent generation of active oxygen species. The process begins with detection of the stimulus and ends with a change in state or activity or the cell or organism.
Identifier: GO:0080183
Parent terms: is a response to oxidative stress
Aspect: biological process
Evidence codes: IEA electronic annotation

Genes annotated directly (1):
- NXNL1 (nucleoredoxin like 1): involved in, IEA
